Transcription factor: ZNF207 (zinc finger protein 207)
Species: Homo sapiens
Database: ChEA3 tissue library, cervix
Content: genes co-expressed with the factor in samples of this tissue

Co-expressed genes (300):
FBXO22, RP11-631M21.7, NKTR, KHDC4, ZNF121, MPHOSPH9, ZNF594, RNPC3, PTAR1, ZNF37A, RBM12B, CPSF6, CCDC54, MTX3, XRCC2, ZNF451, TRAF5, BRWD1, ZNF621, ZGRF1, MAT2A, EPM2AIP1, DDX17, HNRNPH1, LUC7L3,
PTCD3, ZC3H11A, PTPN4, PAXBP1, KLHL31, FNBP4, CHML, RP11-480G7.2, DGKE, ZRANB2, ZBTB37, CREBZF, PRPF39, TAF1D, DMXL1, PRP4K, CCDC66, SETD6, USP45, CEP295, WDR11, SLF1, CCAR1, TASOR, NHLRC2,
POTEF, GGTA2P, ZBED5, CCT6A3P, FBXO9, RGPD8, SLC25A36, ZNF714, MON2, U2SURP, GK5, RP11-1070B7.3, RBM26, USP34, TTC14, AC002310.10, TIA1, SRSF11, ZBTB26, TARBP1, PDE7A, RABGGTB, ZNF587, ANAPC5, KITLG,
DENND11, SENP6, FUBP1, RIMBP3C, TUT4, PNN, SENP5, RP11-474D14.2, PDE4D, CELF1, CAPN7, ATP5F1AP10, NUDT13, PNISR, SLC16A6P1, SETD2, WDR33, ZNF326, TCERG1, ZMYM2, NR2C1, BIRC6, RCOR3, UBN2, NR2C2,
NUFIP2, ZNF460, AHSA2P, S100PBP, RP3-408N23.4, REV1, RANBP3L, AC011330.5, RP11-619A10.1, GEN1, TUBE1, RP11-123N4.4, TASOR2, CLHC1, PHIP, AC064850.4, HNRNPU, ATM, DNM1L, XPO4, PANK3, RP11-573D15.1, NEU3, MDM4, KNTC1,
ALG10B, RPL6P9, SLC5A3, MRE11, CDCA7, CSPP1, SCO1, CTC-360J11.4, CTAGE7P, ARGLU1, SLC60A2, SREK1, FAM76B, MTBP, TRMT13, OTUD3, SHPRH, EWSR1, ASB9P1, FRA10AC1, SCAI, THOC1, NAA25, PRKD3, MKLN1,
HNRNPA1P16, KCTD9P1, RBAK, SFMBT1, ZNF248, PURB, FASTKD1, SRSF1, UBE2G2, ZNF623, ZFC3H1, EDDM3B, RLIM, AC024560.3, MTERF2, SLC4A7, RP11-536L3.4, ZFP62, ANKRD36, ATAD5, ZYG11A, RBM25, HMGB1P7, YTHDC2, N4BP2L2,
MRPS25, RP11-673D15.9, MRPL15P1, HECTD2, CEP95, CEP152, AC013267.1, MYSM1, ZNF587B, CCDC144BP, SCML1, PHOSPHO2, ARL17A, POLG2, TLL1, ZNF37BP, ZNF655, VWDE, ETNK1, WDR35, ANKRD10, TRPM7, SYT15, DGKH, ADAT2,
FBXO43, PMS2P3, TRIM52, TOR1AIP2, SRSF2, UBR5, DNA2, ZDHHC23, REV3L, OR7E162P, BDP1, RBM6, ATR, SFPQ, ZNF572, SLC25A27, PRR14L, AC024937.6, RANBP6, ACKR4, TTC21B, RANBP2, XPO1, HNRNPDL, PCNX1,
RP11-266L9.3, ZNF852, CAPRIN2, SNX18P1Y, SLC16A4, ZNF195, SDCBPP2, FAM185A, ZZZ3, AL354822.1, TAS2R15P, TSEN2, CCNT2, METTL8, SUB1P2, MCM8, PRTG, ZNF300, CCT6A2P, CACUL1, RIMKLB, ASB14, CCNYL2, CPB2, PTPDC1,
RNF169, CHD9, PUS7L, THOC2, NTAN1P2, RBM5, POLQ, MLH3, MBTD1, SYDE2, NDUFAF7, EZH2, PRKAA2, ALG9, NAA16, CEP97, ZNF749, RP11-384B12.2, SMCHD1, VPS13A, SNX13, DHX15, AC006130.4, RP11-30L15.4, PLEKHA1,
MCM9, ZNF780A, PRPF40A, ZNF562, PCF11, EIF4A2, SAGE1, EEF1AKMT2, OGT, IGHVIII-44, RPL31P50, RP5-966M1.5, ARGFXP2, GOLGA4, RP11-192M23.1, ATOH7, ACAD11, TAS2R63P, PTBP2, FANCB, ANAPC4, RP11-562I5.1, SLC25A16, RP11-568G11.4, EFHC1
